Organism: Rattus norvegicus
Source: DrugCentral

Targets (4):
- Adra1a (adrenoceptor alpha 1A): pIC50 7.96; gpcr
- Adra1b (adrenoceptor alpha 1B): pKi 8.1; gpcr
- Htr1a (5-hydroxytryptamine receptor 1A): pIC50 8.58; gpcr
- Htr1b (5-hydroxytryptamine receptor 1B): pKi 8.299; gpcr

Compound: alpha-Ergocryptine
